Organism: Mus musculus
Source: Alliance of Genome Resources disease annotations
Evidence codes: IEA electronic annotation; TAS traceable author statement

Associated genes (1):
- Zdhhc9 (zinc finger, DHHC domain containing 9): implicated, TAS (Zdhhc9<tm1Lex>) PMID:29944857 | implicated via orthology, IEA based on ZDHHC9 (Hsa)

Disease: syndromic X-linked intellectual disability Raymond type
A syndromic X-linked intellectual disability characterized by intellectual disability and marfanoid habitus that has material basis in mutation in the ZDHHC9 gene on chromosome Xq26.1.
Identifier: DOID:0060824
Synonyms: MRXSR; syndromic X-linked mental retardation, Raymond type; syndromic X-linked mental retardation, Zdhhc9-related; X-linked syndromic intellectual developmental disorder Raymond type
Parent terms: is a syndromic X-linked intellectual disability
